Organism: Bos taurus
Source: Gene Ontology annotations
Aspect: molecular function
Evidence codes: IBA biological aspect of ancestor; IEA electronic annotation; ISS sequence or structural similarity

Genes annotated directly (2):
- CCL20 (C-C motif chemokine ligand 20): enables, IEA; ISS
- DEFB1 (beta-defensin 1): enables, ISS; IBA

Genes annotated directly: enables, IBA (23):
DEFB7, DEFB5, LAP, DEFB12, LOC132344086, LOC112444617, DEFB4A, DEFB3, A0A3Q1M0J5, A0A3Q1M914, LOC789175, DEFB2, A0A3Q1ME63, DEFB6, LOC100296670, TAP, A0A3Q1LIK8, O18815, EBD, LOC112444619, DEFB10, DEFB13, G3MXI5

GO term: CCR6 chemokine receptor binding
Binding to a CCR6 chemokine receptor.
Identifier: GO:0031731
Synonyms: LARC receptor binding
Parent terms: is a CCR chemokine receptor binding
